Carnitine deficiency
Homo sapiens, DisGeNET, all sources

UMLS: C1142132
Class: Finding

Score 0.1 to 0.3 (15):
- ACADL (acyl-CoA dehydrogenase long chain)
- ACADM (acyl-CoA dehydrogenase medium chain)
- ACADVL (acyl-CoA dehydrogenase very long chain)
- SLC25A20 (solute carrier family 25 member 20)
- CTNS (cystinosin, lysosomal cystine transporter)
- DLD (dihydrolipoamide dehydrogenase)
- HADH (hydroxyacyl-CoA dehydrogenase)
- HMGCL (3-hydroxy-3-methylglutaryl-CoA lyase)
- MECP2 (methyl-CpG binding protein 2)
- MT-TE (mitochondrially encoded tRNA glutamic acid)
- SLC22A5 (solute carrier family 22 member 5)
- ACAD8 (acyl-CoA dehydrogenase family member 8)
- ACAD9 (acyl-CoA dehydrogenase family member 9)
- TRMU (tRNA mitochondrial 2-thiouridylase)
- NADK2 (NAD kinase 2, mitochondrial)
